Phenotype: abnormal temporal memory
Species: Rattus norvegicus
Database: Rat Genome Database, Mammalian Phenotype annotations
Description: anomaly in the ability to recall temporal events and stimuli
Identifier: MP:0001468
Synonyms: temporal memory abnormalities
Parent terms: is a abnormal learning/memory/conditioning
Child terms with annotated genes: abnormal short-term object recognition memory (1)

Genes whose perturbation gives this phenotype (1):
- Fmr1 (fragile X messenger ribonucleoprotein 1): PMID:28894415
